# mononuclear cell differentiation

Organism: Bos taurus
Source: Gene Ontology annotations
Aspect: biological process
Evidence codes: IEA electronic annotation

The process in which a relatively unspecialized cell acquires the specialized features of a mononuclear cell.

Genes annotated directly (1):
- AXL (AXL receptor tyrosine kinase): involved in, IEA

Further genes annotated to more specific terms (129):
- GATA3 (GATA binding protein 3)
- IRF8 (interferon regulatory factor 8)
- ASCL2 (achaete-scute family bHLH transcription factor 2)
- TNFSF8 (TNF superfamily member 8)
- IL12B (interleukin 12B)
- FLT3 (fms related receptor tyrosine kinase 3)
- BMP4 (bone morphogenetic protein 4)
- TBK1 (TANK binding kinase 1)
- TRAF3IP2 (TRAF3 interacting protein 2)
- SPIB (Spi-B transcription factor)
- MYH9 (myosin heavy chain 9)
- LOC504295 (butyrophilin-like protein 1-like)
- PHF14 (PHD finger protein 14)
- CAMK4 (calcium/calmodulin dependent protein kinase IV)
- RXRA (retinoid X receptor alpha)
- CHD7 (chromodomain helicase DNA binding protein 7)
- ATF2 (activating transcription factor 2)
- STAT3 (signal transducer and activator of transcription 3)
- STAT5B (signal transducer and activator of transcription 5B)
- TMIGD2 (transmembrane and immunoglobulin domain containing 2)
- LEP (leptin)
- ANXA1 (annexin A1)
- GPS2 (G protein pathway suppressor 2)
- MS4A1 (membrane spanning 4-domains A1)
- LY9 (lymphocyte antigen 9)
- SMC4 (structural maintenance of chromosomes 4)
- IL21 (interleukin 21)
- CD79A (CD79a molecule)
- EOMES (eomesodermin)
- GPHR (G protein-coupled receptor 89A)
- ICOS (inducible T cell costimulator)
- POU2AF1 (POU class 2 homeobox associating factor 1)
- CD28 (CD28 molecule)
- IL12A (interleukin 12A)
- NOTCH2 (notch receptor 2)
- TRPM2 (transient receptor potential cation channel subfamily M member 2)
- GLI3 (GLI family zinc finger 3)
- RAG2 (recombination activating 2)
- ARID3C (AT-rich interaction domain 3C)
- MR1 (major histocompatibility complex, class I-related)
- UCP2 (uncoupling protein 2)
- TMEM98 (transmembrane protein 98)
- IKZF3 (IKAROS family zinc finger 3)
- FNIP1 (folliculin interacting protein 1)
- QKI (QKI, KH domain containing RNA binding)
- BATF2 (basic leucine zipper ATF-like transcription factor 2)
- MYB (MYB proto-oncogene, transcription factor)
- CD3G (CD3 gamma subunit of T-cell receptor complex)
- LY6D (lymphocyte antigen 6 family member D)
- THEMIS (thymocyte selection associated)
- BCL6 (BCL6 transcription repressor)
- CTSV (cathepsin V)
- STAT5A (signal transducer and activator of transcription 5A)
- AIRE (autoimmune regulator)
- F2RL1 (F2R like trypsin receptor 1)
- THOC5 (THO complex subunit 5)
- PBX1 (PBX homeobox 1)
- GPR183 (G protein-coupled receptor 183)
- MFNG (MFNG O-fucosylpeptide 3-beta-N-acetylglucosaminyltransferase)
- FOXP3 (forkhead box P3)
- KIT (KIT proto-oncogene, receptor tyrosine kinase)
- RABL3 (RAB, member of RAS oncogene family like 3)
- PDP2 (pyruvate dehydrogenase phosphatase catalytic subunit 2)
- ADAM17 (ADAM metallopeptidase domain 17)
- LFNG (LFNG O-fucosylpeptide 3-beta-N-acetylglucosaminyltransferase)
- TOP2B (DNA topoisomerase II beta)
- CD4 (CD4 molecule)
- IL2RG (interleukin 2 receptor subunit gamma)
- TGFB1 (transforming growth factor beta 1)
- PTPRC (protein tyrosine phosphatase receptor type C)
- NFIL3 (nuclear factor, interleukin 3 regulated)
- LOC101905453 (scavenger receptor cysteine-rich domain-containing protein SCART1)
- RHOA (ras homolog family member A)
- LYL1 (LYL1 basic helix-loop-helix family member)
- CD8A (CD8 subunit alpha)
- CD3D (CD3 delta subunit of T-cell receptor complex)
- NRROS (negative regulator of reactive oxygen species)
- ST3GAL1 (ST3 beta-galactoside alpha-2,3-sialyltransferase 1)
- IL10 (interleukin 10)
- LCK (LCK proto-oncogene, Src family tyrosine kinase)
- IL31RA (interleukin 31 receptor A)
- SEMA4A (semaphorin 4A)
- LYN (LYN proto-oncogene, Src family tyrosine kinase)
- SHH (sonic hedgehog signaling molecule)
- DCAF1 (DDB1 and CUL4 associated factor 1)
- IL15 (interleukin 15)
- CEBPG (CCAAT enhancer binding protein gamma)
- KMT2A (lysine methyltransferase 2A)
- BATF (basic leucine zipper ATF-like transcription factor)
- PLCG2 (phospholipase C gamma 2)
- ADGRG3 (adhesion G protein-coupled receptor G3)
- PTCRA (pre T cell antigen receptor alpha)
- PTK2B (protein tyrosine kinase 2 beta)
- ZFP36L2 (ZFP36 ring finger protein like 2)
- ZBTB46 (zinc finger and BTB domain containing 46)
- DCSTAMP (dendrocyte expressed seven transmembrane protein)
- LEPR (leptin receptor)
- VPS54 (VPS54 subunit of GARP complex)
- IRF4 (interferon regulatory factor 4)
- CSF3 (colony stimulating factor 3)
- SIRT1 (sirtuin 1)
- IL4 (interleukin 4)
- ZAP70 (zeta chain of T cell receptor associated protein kinase 70)
- IFNG (interferon gamma)
- NFKBIZ (NFKB inhibitor zeta)
- MTOR (mechanistic target of rapamycin kinase)
- RIPK3 (receptor interacting serine/threonine kinase 3)
- RHOH (ras homolog family member H)
- NR3C1 (nuclear receptor subfamily 3 group C member 1)
- SLC25A5 (solute carrier family 25 member 5)
- CSF2 (colony stimulating factor 2)
- TBX21 (T-box transcription factor 21)
- CD3E (CD3 epsilon subunit of T-cell receptor complex)
- DOCK10 (dedicator of cytokinesis 10)
- IRF2BP2 (interferon regulatory factor 2 binding protein 2)
- YY1 (YY1 transcription factor)
- SOCS1 (suppressor of cytokine signaling 1)
- PRTN3 (proteinase 3)
- PRR7 (proline rich 7, synaptic)
- FADD (Fas associated via death domain)
- IKZF1 (IKAROS family zinc finger 1)
- IL6 (interleukin 6)
- RSAD2 (radical S-adenosyl methionine domain containing 2)
- DLL1 (delta like canonical Notch ligand 1)
- IL33R (interleukin 33 receptor)
- RAG1 (recombination activating 1)
- SLC39A7 (solute carrier family 39 member 7)
- SMC2 (structural maintenance of chromosomes 2)
- RELB (RELB proto-oncogene, NF-kB subunit)

Identifier: GO:1903131
Parent terms: is a leukocyte differentiation
Child terms with annotated genes: lymphocyte differentiation (102); monocyte differentiation (5); macrophage differentiation (16); dendritic cell differentiation (11)
